Organism: Homo sapiens
Source: ChEA3 tissue library, circulatory
Content: genes co-expressed with the factor in samples of this tissue

Co-expressed genes (300):
RP11-46B11.2, LINC00265-3P, RP11-18M17.1, FXYD6P1, RP11-561C5.1, C3P1, LCE1E, BTF3L4P3, MBD3L3, RP11-693N9.2, AC010153.3, EVX2, CSH2, FTLP4, RP11-419M24.5, SLC17A6, RP11-42I10.3, IGKV1D-27, IL3RA, RP11-597K23.1, RP11-496I2.4, ALG1L14P, IGHV3-35, AC092569.2, AC109815.2,
CBX3P6, OSBPL9P3, PRSS56, TBX1, SPINK2, RIT2, ITGA10, RPL35P5, HLX, TRAV20, RP11-649E7.8, AP000619.6, KRTAP10-11, AC023283.1, TGIF2LY, AC008694.3, OR10G8, GOLGA7B, NRROS, RP11-374M1.10, RPL5P19, CYP27A1, INKA1, TCP10L3, CD34,
CASP12, POU2AF2, ZBBX, NPC2, CICP19, BCRP5, HNRNPFP1, IGHV3OR16-15, ALDH7A1P3, RP11-986G18.3, KRT71, SPATA31D1, KRTAP16-1, GIPC3, AIF1L, CRACDL, MRGPRG, MYF6, SNX18P14, BOLA3P3, KNOP1P5, MUCL1, RP11-397E7.4, RP11-3K16.1, RP1-302G2.5,
EFNB2, CYP4F27P, RP11-90K18.1, GPR25, OR10H5, SLC67A1-AS, NHERF2, RP11-514O12.4, DEFB119, ELOCP28, RP11-216M21.9, RENBP, AQP12B, PPIAP24, RP11-101E19.7, RP11-638O6.1, PACSIN1, KRTAP20-4, OR2T34, TPRX1P1, RP1-13D10.3, OR51G1, KRTAP6-3, OR2T29, CYCTP,
DNM1P49, HMHB1, IFNA10, KRTAP9-8, OR7D4, REG3G, RP1-281E18.1, RP11-168J5.2, RP11-408E5.4, RP11-51L5.7, RP11-805L22.1, SOCS2P1, TRIM77BP, ZCCHC13, SNRPCP8, OR5A1, TRAV25, AC006026.1, RP11-1166P10.8, SNX3P1Y, AC010492.2, OR10G1P, RP11-1H8.6, RP11-513D4.3, OR7G3,
KRTAP4-4, OR4A11P, OR8B8, IQCF5, OR2T5, PDE6G, GAPDHP34, LDB2, TRBV25OR9-2, REC8, OR5BS1, OR3A5P, ASB17, SETD6P1, GLYCAM1, IFNA14, AC011513.3, OR51A7, OR52E2, RP11-88L20.1, AC007908.1, BMF, RP11-3M1.3, NOTCH4, CRYGB,
TRAV7, RPL21P9, KRTAP19-3, AC254560.1, CD40, PGK2, OR51S1, PTH2, HSPA2, FRG2EP, ZSCAN1, CTC-575D19.1, HNRNPMP2, TOP1P1, RP5-1170D6.1, AC144568.4, SSUH2, OR13H1, SPPL2C, NUDT14, TAAR5, DTX3, RNF17, PGGHG, SAP18P1,
OR56A1, RP11-326E7.1, DEFB118, ZNRF4, LRMDA, VN1R40P, RAC1P7, ERP27, OR56B3P, COTL1P2, ISX, FUNDC2P2, CHKB, FXYD4, PADI6, AGXT2, OAZ2, MMP15, KRT76, GJB1, FAM181A, MBL3P, RPL17P44, TEKTL1, OR51A4,
ANKRD20A17P, AC011753.6, RP11-247C2.1, CRHR1, BRI3, OR1M1, OR4K14, RP1-81D8.5, OR5D18, ZNF646P1, KIF2B, VIP, MARK3P3, OR8K5, AP000349.1, AP000349.2, MSGN1, KRT18P13, CXorf66, OR4X1, RNF7, MTMR9LP, EFNA1, TRIM42, RP11-119J18.1,
OR4S2, OSTCP5, PLEKHA3P1, RP11-810P12.1, USHBP1, HSPB1, NUDT16, MRM3P1, OR2T3, OR2Y1, SLC6A18, RPSAP71, SLC27A2, FXYD6-FXYD2, RPS2P1, KCNK16, BNIP3P7, OR13C2, CRTAC1, RP11-1033H12.3, PPP2R3C, PCOTH, UPK3A, CDK5P1, OR4B1,
SOD1P2, RP11-159H10.1, SRY, KRTAP10-2, DDX18P6, ZSWIM5P2, RP11-115N12.1, TNFRSF14, ANHX, RP11-336N8.1, KRTAP10-8, UBE3AP2, IRF6, CTB-167G5.7, FEZF1, SLC6A19, PRPF38AP2, ATP2B2, FARSBP1, SALL4P6, CTC-281F24.2, RP11-432F4.2, RP11-58A17.2, TM4SF5, MORC1,
RP11-293B20.2, RP11-655B23.1, USF1P1, CHKA, HTR1A, TAF1C, OR8A1, NEUROG3, GAPDHP15, HMGB3P7, AGAP10P, RP1-200G19.1, ACTRT2, OR4D6, PODXL, PRM2, RAMP2, TMEM235, RP11-476M19.1, CTB-49A3.1, UACA, OR10J6P, AC104451.2, RNASE3, SELENOH

Transcription factor: DPRX (divergent-paired related homeobox)
